Organism: Mus musculus
Source: miEAA, miRWalk GO mature

microRNAs (7):
- mmu-miR-17-5p
- mmu-miR-362-5p
- mmu-miR-9-5p
- mmu-miR-340-5p
- mmu-miR-19b-3p
- mmu-miR-30e-5p
- mmu-miR-301b-3p

microRNA set: GO0004594 pantothenate kinase activity
